Gene set: TG(24:1(15Z)/18:3(9Z,12Z,15Z)/18:3(9Z,12Z,15Z))
Species: Homo sapiens
Database: Harmonizome dataset HMDB Metabolites of Enzymes
Link: http://www.hmdb.ca/metabolites/HMDB52294
Set type: metabolite
Association: protein-metabolite associations by manual literature curation
Measurement: association by literature curation

Genes (34):
APOA1, LIPA, LIPG, CPT1A, MOGAT1, CEL, APOB, MOGAT2, MGLL, LIPC, APOA5, APOA4, P4HB, PLB1, PNLIPRP2, MTTP, LPL, LIPE, SLC27A1, DGAT2, APOC3, MOGAT3, PNLIP, PNLIPRP1, CES1,
PNPLA4, CETP, DGAT1, PNPLA3, CD36, CPT2, LIPF, CPT1B, APOE
